Organism: Rattus norvegicus
Source: Rat Genome Database disease ontology annotations
Evidence codes: ISO sequence orthology

Genes annotated directly (1):
- Pnpla8 (patatin like domain 8, phospholipase A2): ISO from CTD; ISO from OMIM; ISO from ClinVar PMID:25512002

Disease: Mitochondrial Myopathy with Lactic Acidosis
Identifier: DOID:9002494
Synonyms: MITOCHONDRIAL MYOPATHY-LACTIC ACIDOSIS-DEAFNESS SYNDROME; MMLA
Parent terms: is a cortical deafness; is a lactic acidosis; is a mitochondrial myopathy; is a Growth Disorders
